ASTE1 (Homo sapiens): relations recorded in MSigDB transcription factor motif sets

ASTE1 has its expression controlled by FOXO4; ONECUT1.